# negative regulation of focal adhesion assembly (GO:0051895)

Organism: Homo sapiens
Source: miEAA, GO Annotations indirect mature

microRNAs (534):
hsa-let-7a-2-3p, hsa-let-7a-5p, hsa-let-7b-5p, hsa-let-7c-5p, hsa-let-7d-5p, hsa-let-7e-5p, hsa-let-7f-5p, hsa-let-7g-3p, hsa-let-7g-5p, hsa-let-7i-5p, hsa-miR-1-3p, hsa-miR-103a-3p, hsa-miR-105-5p, hsa-miR-106a-3p, hsa-miR-106a-5p, hsa-miR-106b-3p, hsa-miR-106b-5p, hsa-miR-107, hsa-miR-10a-5p, hsa-miR-10b-5p, hsa-miR-1180-3p, hsa-miR-1199-5p, hsa-miR-1205, hsa-miR-1224-5p, hsa-miR-1226-3p,
hsa-miR-1228-3p, hsa-miR-1237-5p, hsa-miR-124-3p, hsa-miR-1249-5p, hsa-miR-1250-3p, hsa-miR-1252-3p, hsa-miR-125a-3p, hsa-miR-125a-5p, hsa-miR-1266-3p, hsa-miR-1278, hsa-miR-128-1-5p, hsa-miR-128-2-5p, hsa-miR-128-3p, hsa-miR-1285-3p, hsa-miR-1287-5p, hsa-miR-1289, hsa-miR-129-5p, hsa-miR-1301-3p, hsa-miR-1305, hsa-miR-130a-3p, hsa-miR-130a-5p, hsa-miR-130b-3p, hsa-miR-132-3p, hsa-miR-1321, hsa-miR-135a-5p,
hsa-miR-139-5p, hsa-miR-141-3p, hsa-miR-142-5p, hsa-miR-144-3p, hsa-miR-146a-3p, hsa-miR-146b-3p, hsa-miR-148a-3p, hsa-miR-148b-3p, hsa-miR-149-5p, hsa-miR-152-3p, hsa-miR-153-3p, hsa-miR-153-5p, hsa-miR-155-3p, hsa-miR-155-5p, hsa-miR-16-5p, hsa-miR-17-3p, hsa-miR-17-5p, hsa-miR-181a-5p, hsa-miR-181b-5p, hsa-miR-181c-5p, hsa-miR-182-5p, hsa-miR-1825, hsa-miR-1827, hsa-miR-186-5p, hsa-miR-18a-3p,
hsa-miR-18a-5p, hsa-miR-1909-3p, hsa-miR-190a-3p, hsa-miR-190b-5p, hsa-miR-191-5p, hsa-miR-1910-3p, hsa-miR-1913, hsa-miR-1914-3p, hsa-miR-192-5p, hsa-miR-193a-3p, hsa-miR-193b-3p, hsa-miR-196a-5p, hsa-miR-196b-5p, hsa-miR-197-3p, hsa-miR-198, hsa-miR-19a-3p, hsa-miR-19a-5p, hsa-miR-19b-1-5p, hsa-miR-19b-2-5p, hsa-miR-19b-3p, hsa-miR-200a-3p, hsa-miR-200a-5p, hsa-miR-200b-3p, hsa-miR-200c-3p, hsa-miR-200c-5p,
hsa-miR-202-3p, hsa-miR-202-5p, hsa-miR-203a-3p, hsa-miR-203b-3p, hsa-miR-204-5p, hsa-miR-205-5p, hsa-miR-2052, hsa-miR-20a-3p, hsa-miR-20a-5p, hsa-miR-20b-5p, hsa-miR-21-3p, hsa-miR-21-5p, hsa-miR-210-3p, hsa-miR-211-3p, hsa-miR-211-5p, hsa-miR-214-3p, hsa-miR-216a-5p, hsa-miR-216b-3p, hsa-miR-217-5p, hsa-miR-218-5p, hsa-miR-219b-3p, hsa-miR-22-3p, hsa-miR-221-3p, hsa-miR-222-3p, hsa-miR-2277-3p,
hsa-miR-2278, hsa-miR-23a-3p, hsa-miR-23b-3p, hsa-miR-2467-3p, hsa-miR-25-3p, hsa-miR-26a-1-3p, hsa-miR-26a-2-3p, hsa-miR-26a-5p, hsa-miR-26b-5p, hsa-miR-27b-3p, hsa-miR-2861, hsa-miR-296-5p, hsa-miR-297, hsa-miR-298, hsa-miR-29a-3p, hsa-miR-29a-5p, hsa-miR-29b-2-5p, hsa-miR-29b-3p, hsa-miR-29c-3p, hsa-miR-301a-3p, hsa-miR-301a-5p, hsa-miR-301b-3p, hsa-miR-302a-3p, hsa-miR-302b-5p, hsa-miR-302c-5p,
hsa-miR-3065-5p, hsa-miR-3074-5p, hsa-miR-30a-3p, hsa-miR-30a-5p, hsa-miR-30c-5p, hsa-miR-31-5p, hsa-miR-3121-3p, hsa-miR-3127-3p, hsa-miR-3127-5p, hsa-miR-3131, hsa-miR-3140-5p, hsa-miR-3144-3p, hsa-miR-3148, hsa-miR-3149, hsa-miR-3163, hsa-miR-3173-5p, hsa-miR-3187-5p, hsa-miR-3198, hsa-miR-32-5p, hsa-miR-3201, hsa-miR-320a-3p, hsa-miR-320c, hsa-miR-324-3p, hsa-miR-326, hsa-miR-330-3p,
hsa-miR-330-5p, hsa-miR-331-3p, hsa-miR-335-3p, hsa-miR-335-5p, hsa-miR-33a-5p, hsa-miR-33b-5p, hsa-miR-340-5p, hsa-miR-342-3p, hsa-miR-346, hsa-miR-34a-3p, hsa-miR-34a-5p, hsa-miR-3529-3p, hsa-miR-3609, hsa-miR-3612, hsa-miR-3616-5p, hsa-miR-3617-5p, hsa-miR-3622a-3p, hsa-miR-3622b-3p, hsa-miR-3648, hsa-miR-3652, hsa-miR-3658, hsa-miR-3664-5p, hsa-miR-3665, hsa-miR-3666, hsa-miR-3667-3p,
hsa-miR-3671, hsa-miR-3688-3p, hsa-miR-369-3p, hsa-miR-3690, hsa-miR-3692-3p, hsa-miR-370-5p, hsa-miR-374a-5p, hsa-miR-374b-5p, hsa-miR-374c-5p, hsa-miR-375-3p, hsa-miR-376a-5p, hsa-miR-377-3p, hsa-miR-377-5p, hsa-miR-378a-3p, hsa-miR-378b, hsa-miR-378c, hsa-miR-378d, hsa-miR-378e, hsa-miR-378f, hsa-miR-378g, hsa-miR-378h, hsa-miR-378i, hsa-miR-379-3p, hsa-miR-380-3p, hsa-miR-382-3p,
hsa-miR-382-5p, hsa-miR-3911, hsa-miR-3918, hsa-miR-3935, hsa-miR-3940-5p, hsa-miR-3976, hsa-miR-3978, hsa-miR-410-3p, hsa-miR-411-3p, hsa-miR-412-3p, hsa-miR-422a, hsa-miR-424-3p, hsa-miR-425-5p, hsa-miR-4257, hsa-miR-4270, hsa-miR-4272, hsa-miR-4276, hsa-miR-4282, hsa-miR-429, hsa-miR-4294, hsa-miR-4295, hsa-miR-4302, hsa-miR-4308, hsa-miR-4309, hsa-miR-432-5p,
hsa-miR-4325, hsa-miR-4328, hsa-miR-4418, hsa-miR-4422, hsa-miR-4430, hsa-miR-4441, hsa-miR-4446-5p, hsa-miR-4450, hsa-miR-4458, hsa-miR-4486, hsa-miR-4488, hsa-miR-4495, hsa-miR-4496, hsa-miR-4497, hsa-miR-449b-3p, hsa-miR-4500, hsa-miR-4505, hsa-miR-4507, hsa-miR-4514, hsa-miR-4520-2-3p, hsa-miR-4528, hsa-miR-4529-3p, hsa-miR-4530, hsa-miR-4535, hsa-miR-4537,
hsa-miR-454-3p, hsa-miR-455-3p, hsa-miR-4635, hsa-miR-4637, hsa-miR-4653-3p, hsa-miR-4655-5p, hsa-miR-4659a-3p, hsa-miR-4659b-3p, hsa-miR-4664-3p, hsa-miR-4668-5p, hsa-miR-4671-3p, hsa-miR-4684-5p, hsa-miR-4690-5p, hsa-miR-4691-3p, hsa-miR-4691-5p, hsa-miR-4692, hsa-miR-4694-3p, hsa-miR-4697-5p, hsa-miR-4705, hsa-miR-4709-3p, hsa-miR-4713-5p, hsa-miR-4714-5p, hsa-miR-4717-3p, hsa-miR-4731-5p, hsa-miR-4733-3p,
hsa-miR-4739, hsa-miR-4751, hsa-miR-4753-5p, hsa-miR-4755-5p, hsa-miR-4756-5p, hsa-miR-4766-5p, hsa-miR-4768-5p, hsa-miR-4776-5p, hsa-miR-4778-3p, hsa-miR-4785, hsa-miR-4791, hsa-miR-4795-5p, hsa-miR-4802-3p, hsa-miR-483-3p, hsa-miR-484, hsa-miR-486-5p, hsa-miR-487b-3p, hsa-miR-491-5p, hsa-miR-492, hsa-miR-494-3p, hsa-miR-494-5p, hsa-miR-495-3p, hsa-miR-5003-5p, hsa-miR-5004-5p, hsa-miR-5006-3p,
hsa-miR-5087, hsa-miR-5088-3p, hsa-miR-509-3-5p, hsa-miR-509-5p, hsa-miR-5093, hsa-miR-511-3p, hsa-miR-514a-3p, hsa-miR-514a-5p, hsa-miR-514b-3p, hsa-miR-5189-5p, hsa-miR-518c-3p, hsa-miR-5194, hsa-miR-519a-3p, hsa-miR-519c-3p, hsa-miR-519d-3p, hsa-miR-520d-5p, hsa-miR-524-5p, hsa-miR-543, hsa-miR-548a-5p, hsa-miR-548ab, hsa-miR-548ac, hsa-miR-548ad-3p, hsa-miR-548ad-5p, hsa-miR-548ae-3p, hsa-miR-548ae-5p,
hsa-miR-548ah-3p, hsa-miR-548aj-3p, hsa-miR-548aj-5p, hsa-miR-548ak, hsa-miR-548am-3p, hsa-miR-548am-5p, hsa-miR-548ap-5p, hsa-miR-548aq-3p, hsa-miR-548aq-5p, hsa-miR-548ar-5p, hsa-miR-548as-3p, hsa-miR-548as-5p, hsa-miR-548au-5p, hsa-miR-548av-3p, hsa-miR-548av-5p, hsa-miR-548ay-5p, hsa-miR-548az-5p, hsa-miR-548b-5p, hsa-miR-548bb-3p, hsa-miR-548bb-5p, hsa-miR-548c-3p, hsa-miR-548c-5p, hsa-miR-548d-3p, hsa-miR-548d-5p, hsa-miR-548f-5p,
hsa-miR-548g-5p, hsa-miR-548h-3p, hsa-miR-548h-5p, hsa-miR-548i, hsa-miR-548j-3p, hsa-miR-548j-5p, hsa-miR-548k, hsa-miR-548l, hsa-miR-548m, hsa-miR-548o-5p, hsa-miR-548p, hsa-miR-548t-5p, hsa-miR-548w, hsa-miR-548x-3p, hsa-miR-548x-5p, hsa-miR-548y, hsa-miR-548z, hsa-miR-5582-3p, hsa-miR-5589-3p, hsa-miR-559, hsa-miR-5590-3p, hsa-miR-562, hsa-miR-567, hsa-miR-5680, hsa-miR-5683,
hsa-miR-5688, hsa-miR-5689, hsa-miR-5692b, hsa-miR-5692c, hsa-miR-5696, hsa-miR-573, hsa-miR-576-3p, hsa-miR-578, hsa-miR-5787, hsa-miR-579-3p, hsa-miR-603, hsa-miR-6069, hsa-miR-607, hsa-miR-6074, hsa-miR-6079, hsa-miR-6086, hsa-miR-612, hsa-miR-6124, hsa-miR-6132, hsa-miR-615-3p, hsa-miR-623, hsa-miR-629-3p, hsa-miR-633, hsa-miR-634, hsa-miR-637,
hsa-miR-638, hsa-miR-641, hsa-miR-646, hsa-miR-648, hsa-miR-6499-3p, hsa-miR-650, hsa-miR-6503-3p, hsa-miR-651-3p, hsa-miR-6511a-5p, hsa-miR-6512-5p, hsa-miR-6513-3p, hsa-miR-6515-5p, hsa-miR-6516-5p, hsa-miR-652-5p, hsa-miR-655-3p, hsa-miR-657, hsa-miR-659-5p, hsa-miR-664b-3p, hsa-miR-671-5p, hsa-miR-6722-3p, hsa-miR-6724-5p, hsa-miR-6733-3p, hsa-miR-6734-3p, hsa-miR-6738-5p, hsa-miR-6740-5p,
hsa-miR-6749-3p, hsa-miR-675-3p, hsa-miR-6751-3p, hsa-miR-6752-3p, hsa-miR-6753-5p, hsa-miR-6754-3p, hsa-miR-6754-5p, hsa-miR-6756-3p, hsa-miR-6756-5p, hsa-miR-6765-3p, hsa-miR-6766-5p, hsa-miR-6773-5p, hsa-miR-6777-5p, hsa-miR-6782-5p, hsa-miR-6792-3p, hsa-miR-6795-3p, hsa-miR-6797-5p, hsa-miR-6799-3p, hsa-miR-6801-3p, hsa-miR-6807-5p, hsa-miR-6808-5p, hsa-miR-6810-3p, hsa-miR-6817-3p, hsa-miR-6821-3p, hsa-miR-6823-5p,
hsa-miR-6825-5p, hsa-miR-6826-3p, hsa-miR-6826-5p, hsa-miR-6828-5p, hsa-miR-6833-3p, hsa-miR-6836-5p, hsa-miR-6839-3p, hsa-miR-6842-3p, hsa-miR-6846-5p, hsa-miR-6848-5p, hsa-miR-6856-3p, hsa-miR-6857-5p, hsa-miR-6860, hsa-miR-6861-3p, hsa-miR-6867-3p, hsa-miR-6869-3p, hsa-miR-6873-3p, hsa-miR-6875-3p, hsa-miR-6877-5p, hsa-miR-6883-3p, hsa-miR-6886-3p, hsa-miR-6887-3p, hsa-miR-6889-5p, hsa-miR-6893-5p, hsa-miR-7-1-3p,
hsa-miR-7-2-3p, hsa-miR-7-5p, hsa-miR-7110-3p, hsa-miR-7152-5p, hsa-miR-7158-3p, hsa-miR-7160-5p, hsa-miR-718, hsa-miR-744-3p, hsa-miR-766-5p, hsa-miR-7847-3p, hsa-miR-7850-5p, hsa-miR-7853-5p, hsa-miR-7856-5p, hsa-miR-7976, hsa-miR-8054, hsa-miR-8065, hsa-miR-8083, hsa-miR-8084, hsa-miR-8485, hsa-miR-874-3p, hsa-miR-877-3p, hsa-miR-889-5p, hsa-miR-9-5p, hsa-miR-92a-1-5p, hsa-miR-92a-2-5p,
hsa-miR-92a-3p, hsa-miR-92b-3p, hsa-miR-93-3p, hsa-miR-93-5p, hsa-miR-938, hsa-miR-940, hsa-miR-942-5p, hsa-miR-96-3p, hsa-miR-98-5p
